Set: Pierre Robin's sequence
Species: Homo sapiens
Database: Enrichr library Rare Diseases GeneRIF ARCHS4 Predictions
Set type: genes associated with a disease
Resource: https://www.ncbi.nlm.nih.gov/gene/about-generif

Genes (200):
ABL1 ACIN1 ACTN1 ACTN4 ADAM9 AFF4 AHCTF1 AKT1 ALYREF AMOTL1 ANKRD52 ANLN ARHGAP11A ARHGAP35 ASPM ASXL1 ATAD2 BLTP2 CAD CALR CANX CAPN2 CAPRIN1 CARM1 CCNA2
CDC42BPB CEP55 CHD4 CHST3 CKAP5 CLTC CNOT1 CNOT12 CPSF1 CTNNA1 CTNND1 DAG1 DDB1 DHX37 DHX9 DOCK1 DYNC1H1 ECT2 EEF2 EIF3A EIF3B EIF4G1 EPHA2 ERF ETF1
FAM120A FAM168B FANCI FKBP10 FLNB FOXM1 FUBP3 GALNT2 GANAB GATAD2A GBF1 GCN1 GPR107 GTF3C1 HCFC1 HDGF HDLBP HMGXB3 HNRNPAB HNRNPL HNRNPU HNRNPUL1 HUWE1 ICMT ILF3
INCENP INPPL1 INTS1 IPO5 IPO7 IQGAP3 IRS1 JPT2 KDM3B KDM5C KHSRP KIF11 KIF20A KIF23 KIF2C KIF4A KIF5B KIFC1 KIRREL1 KPNB1 LAMC1 LARP1 LMNA LMNB1 LMNB2
LRRC59 MCM3AP MCM4 MED13 MED14 MKI67 MLEC MPRIP MYBBP1A MYH9 MYO1C MYOF NACC1 NCAPD2 NCAPD3 NCAPG NCAPG2 NDST1 NFE2L1 NOP9 NOTCH2 NPLOC4 NSD1 NSD2 NUFIP2
NUP153 NUP205 NUP98 OXSR1 PABPC4 PES1 PHRF1 PIEZO1 PIP5K1A PKM POFUT1 POLR2A PRC1 PRKDC PRPF8 PRRC2A PSMD2 PTBP1 PTK7 PTPN11 PURB PXDN RACGAP1 RAD23B RANGAP1
RRBP1 SCRIB SEC16A SEC61A1 SERPINH1 SF3B3 SFPQ SH3BP4 SLC39A7 SLC4A2 SLC7A1 SMC1A SMC4 SMG5 SMTN SNRNP200 SRCAP SSRP1 SUPT6H TAOK2 TASOR2 TCF20 TEAD1 TFDP1 TICRR
TM9SF3 TMPO TNPO1 TOP2A TPM4 TPX2 TRIM28 TRIO TRIP12 TRRAP U2AF2 UBE3C UBR4 UGGT1 UPF1 URB1 VCL VCP XPO1 XPOT YAP1 YBX1 ZDHHC5 ZFP91 ZNF664
